Organism: Homo sapiens
Source: Harmonizome dataset GO Biological Process Annotations 2023
Set type: biological process
Association: gene-biological process associations from curated gene annotations
Measurement: association by literature curation

Genes (27):
ARF1, CDC42, CHRNA7, CTNND2, DIP2A, DLG4, DOCK10, EPHB1, EPHB2, EPHB3, FYN, IGF1R, INSR, ITGA3, LGMN, MTMR2, NOL3, PAK3, PICK1, PRNP, PTEN, SHANK1, SHANK3, TREM2, WASL,
WNT7A, ZNF365

Gene list: dendritic spine organization
A process that is carried out at the cellular level which results in the assembly, arrangement of constituent parts, or disassembly of a dendritic spine. A dendritic spine is a specialized protrusion from a neuronal dendrite and is involved in synaptic transmission. (Gene Ontology, GO_0097061)
Link: http://amigo.geneontology.org/amigo/term/GO_0097061
